negative regulation of defense response to virus by host (GO:0050689)
Homo sapiens, miEAA, GO Annotations indirect mature

microRNAs (145):
hsa-let-7c-5p hsa-miR-103a-2-5p hsa-miR-103a-3p hsa-miR-106b-5p hsa-miR-107 hsa-miR-1200 hsa-miR-125a-3p hsa-miR-1271-3p hsa-miR-1273h-5p hsa-miR-129-1-3p hsa-miR-129-2-3p hsa-miR-1301-5p hsa-miR-140-3p hsa-miR-141-5p hsa-miR-149-3p hsa-miR-15a-5p hsa-miR-15b-5p hsa-miR-16-5p hsa-miR-17-5p hsa-miR-1827 hsa-miR-1910-3p hsa-miR-1914-5p hsa-miR-193b-3p hsa-miR-195-5p hsa-miR-1976
hsa-miR-20a-5p hsa-miR-20b-5p hsa-miR-21-5p hsa-miR-214-5p hsa-miR-23a-5p hsa-miR-23b-5p hsa-miR-2467-3p hsa-miR-26b-5p hsa-miR-30b-3p hsa-miR-3116 hsa-miR-3148 hsa-miR-3151-3p hsa-miR-3153 hsa-miR-3155a hsa-miR-3155b hsa-miR-3160-3p hsa-miR-3176 hsa-miR-3184-5p hsa-miR-3192-3p hsa-miR-3192-5p hsa-miR-325 hsa-miR-330-3p hsa-miR-34a-5p hsa-miR-3612 hsa-miR-3663-5p
hsa-miR-3689a-3p hsa-miR-3689b-3p hsa-miR-3689c hsa-miR-3692-3p hsa-miR-375-3p hsa-miR-377-5p hsa-miR-3922-3p hsa-miR-3934-5p hsa-miR-3977 hsa-miR-411-5p hsa-miR-423-5p hsa-miR-424-5p hsa-miR-4257 hsa-miR-4279 hsa-miR-4324 hsa-miR-4421 hsa-miR-4438 hsa-miR-4454 hsa-miR-4477b hsa-miR-4485-5p hsa-miR-4487 hsa-miR-4524b-3p hsa-miR-4537 hsa-miR-455-3p hsa-miR-4645-5p
hsa-miR-4673 hsa-miR-4722-3p hsa-miR-4728-5p hsa-miR-484 hsa-miR-490-3p hsa-miR-497-5p hsa-miR-498-5p hsa-miR-5088-5p hsa-miR-5089-5p hsa-miR-519d-3p hsa-miR-544b hsa-miR-550a-3-5p hsa-miR-550a-5p hsa-miR-550b-2-5p hsa-miR-5571-5p hsa-miR-558 hsa-miR-5699-3p hsa-miR-6086 hsa-miR-6131 hsa-miR-619-5p hsa-miR-628-3p hsa-miR-6499-3p hsa-miR-650 hsa-miR-6502-5p hsa-miR-6504-3p
hsa-miR-6506-5p hsa-miR-651-3p hsa-miR-6511a-5p hsa-miR-6514-3p hsa-miR-6516-5p hsa-miR-660-3p hsa-miR-661 hsa-miR-6727-3p hsa-miR-6729-3p hsa-miR-6733-5p hsa-miR-6739-5p hsa-miR-6746-3p hsa-miR-6747-3p hsa-miR-6752-3p hsa-miR-6779-5p hsa-miR-6780a-5p hsa-miR-6783-5p hsa-miR-6785-5p hsa-miR-6791-3p hsa-miR-6798-5p hsa-miR-6799-5p hsa-miR-6805-5p hsa-miR-6811-3p hsa-miR-6815-3p hsa-miR-6822-3p
hsa-miR-6829-3p hsa-miR-6838-5p hsa-miR-6843-3p hsa-miR-6846-5p hsa-miR-6848-3p hsa-miR-6848-5p hsa-miR-6856-3p hsa-miR-6869-5p hsa-miR-6883-5p hsa-miR-6886-3p hsa-miR-6889-3p hsa-miR-6894-3p hsa-miR-7106-5p hsa-miR-7151-3p hsa-miR-760 hsa-miR-764 hsa-miR-7851-3p hsa-miR-7856-5p hsa-miR-93-5p hsa-miR-98-5p
